Organism: Mus musculus
Source: DIANA-TarBase v9

Targets supported by HITS-CLIP (34):
- 1110038F14Rik (RIKEN cDNA 1110038F14 gene)
- Atp1b3 (ATPase, Na+/K+ transporting, beta 3 polypeptide)
- Btf3 (basic transcription factor 3)
- Btg2 (BTG anti-proliferation factor 2)
- Ccnd2 (cyclin D2)
- Cflar (CASP8 and FADD-like apoptosis regulator)
- Egln3 (egl-9 family hypoxia-inducible factor 3)
- Epha4 (Eph receptor A4)
- Furin (furin, paired basic amino acid cleaving enzyme)
- Idh2 (isocitrate dehydrogenase 2 (NADP+), mitochondrial)
- Kat14 (lysine acetyltransferase 14)
- Kif5b (kinesin family member 5B)
- Klhl42 (kelch-like 42)
- Lsm14a (LSM14A mRNA processing body assembly factor)
- Mbd6 (methyl-CpG binding domain protein 6)
- Mcl1 (myeloid cell leukemia sequence 1)
- Mki67 (antigen identified by monoclonal antibody Ki 67)
- Nufip2 (nuclear FMR1 interacting protein 2)
- Pym1 (PYM homolog 1, exon junction complex associated factor)
- Rock1 (Rho-associated coiled-coil containing protein kinase 1)
- Snu13 (SNU13 homolog, small nuclear ribonucleoprotein (U4/U6.U5))
- Snx27 (sorting nexin family member 27)
- Sp1 (trans-acting transcription factor 1)
- Supt16 (SPT16, facilitates chromatin remodeling subunit)
- Suv39h1 (suppressor of variegation 3-9 1)
- Tgoln1 (trans-golgi network protein)
- Thoc1 (THO complex 1)
- Tmem101 (transmembrane protein 101)
- Vps54 (VPS54 GARP complex subunit)
- Wasl (WASP like actin nucleation promoting factor)
- Wdhd1 (WD repeat and HMG-box DNA binding protein 1)
- Xylt2 (xylosyltransferase II)
- Zfp217 (zinc finger protein 217)
- Zmiz1 (zinc finger, MIZ-type containing 1)

microRNA: mmu-miR-6363
